# very long-chain fatty acid catabolic process

Organism: Homo sapiens
Source: Gene Ontology annotations
Aspect: biological process
Evidence codes: IBA biological aspect of ancestor; IDA direct assay; IEA electronic annotation; IGI genetic interaction; ISS sequence or structural similarity

The chemical reactions and pathways resulting in the breakdown of a very long-chain fatty acid. A very long-chain fatty acid has an aliphatic tail containing more than 22 carbons.

Genes annotated directly (4):
- ABCD1 (ATP binding cassette subfamily D member 1): involved in, IGI with UniProtKB:P34230 PMID:18757502; IGI with UniProtKB:P41909 PMID:21145416; IDA PMID:9425230; IBA; 1 more
- ABCD2 (ATP binding cassette subfamily D member 2): involved in, IGI with UniProtKB:P41909 PMID:21145416; ISS; IBA; IEA
- ABCD3 (ATP binding cassette subfamily D member 3): involved in, IGI with ABCD1 PMID:9425230; IBA
- ABCD4 (ATP binding cassette subfamily D member 4): involved in, IBA

Further genes annotated to more specific terms (1):
ACOX1

Identifier: GO:0042760
Synonyms: very-long-chain fatty acid breakdown; very-long-chain fatty acid catabolic process; very-long-chain fatty acid catabolism; very-long-chain fatty acid degradation
Parent terms: is a very long-chain fatty acid metabolic process; is a fatty acid catabolic process
Child terms with annotated genes: very long-chain fatty acid beta-oxidation (1)
